Set: monocarboxylic acid transmembrane transporter activity
Species: Homo sapiens
Database: Harmonizome dataset GO Molecular Function Annotations 2023
Description: Catalysis of the transfer of monocarboxylic acids from one side of the membrane to the other. A monocarboxylic acid is an organic acid with one COOH group. (Gene Ontology, GO_0008028)
Link: http://amigo.geneontology.org/amigo/term/GO:0008028
Set type: molecular function
Association: gene-molecular function associations from curated gene annotations
Measurement: association by literature curation

Genes (33):
- ABCG2 (ATP binding cassette subfamily G member 2 (JR blood group))
- MPC1 (mitochondrial pyruvate carrier 1)
- MPC1L (mitochondrial pyruvate carrier 1 like)
- MPC2 (mitochondrial pyruvate carrier 2)
- NHERF1 (NHERF family PDZ scaffold protein 1)
- SLC16A1 (solute carrier family 16 member 1)
- SLC16A10 (solute carrier family 16 member 10)
- SLC16A11 (solute carrier family 16 member 11)
- SLC16A12 (solute carrier family 16 member 12)
- SLC16A13 (solute carrier family 16 member 13)
- SLC16A14 (solute carrier family 16 member 14)
- SLC16A2 (solute carrier family 16 member 2)
- SLC16A3 (solute carrier family 16 member 3)
- SLC16A4 (solute carrier family 16 member 4)
- SLC16A5 (solute carrier family 16 member 5)
- SLC16A6 (solute carrier family 16 member 6)
- SLC16A7 (solute carrier family 16 member 7)
- SLC16A8 (solute carrier family 16 member 8)
- SLC16A9 (solute carrier family 16 member 9)
- SLC1A4 (solute carrier family 1 member 4)
- SLC22A13 (solute carrier family 22 member 13)
- SLC26A6 (solute carrier family 26 member 6)
- SLC27A1 (solute carrier family 27 member 1)
- SLC32A1 (solute carrier family 32 member 1)
- SLC5A12 (solute carrier family 5 member 12)
- SLC5A6 (solute carrier family 5 member 6)
- SLC5A8 (solute carrier family 5 member 8)
- SLC6A1 (solute carrier family 6 member 1)
- SLC6A11 (solute carrier family 6 member 11)
- SLC6A12 (solute carrier family 6 member 12)
- SLC6A13 (solute carrier family 6 member 13)
- SLC6A6 (solute carrier family 6 member 6)
- TSPO2 (translocator protein 2)
